autosomal recessive intellectual developmental disorder 60
Saccharomyces cerevisiae S288C, Alliance of Genome Resources disease annotations

An autosomal recessive intellectual developmental disorder that has material basis in homozygous mutation in the TAF13 gene on chromosome 1p13.

Identifier: DOID:0081222
Synonyms: INTELLECTUAL DISABILITY, AUTOSOMAL RECESSIVE 60; Mental Retardation, Autosomal Recessive 60; MRT60; TAF13-RELATED CONDITION
Parent terms: is a autosomal recessive intellectual developmental disorder
Evidence codes: IEA electronic annotation

Associated genes (1):
- TAF13 (Taf13p): implicated via orthology, IEA based on TAF13 (Hsa)
